Organism: Danio rerio
Source: ZFIN single-gene phenotypes, by affected structure or process
Aspect: biological process

Genes whose perturbation gives this phenotype (6):
- csrp1a (cysteine and glycine rich protein 1a): (disrupted) WT + MO1-csrp1a + MO2-csrp1a ZDB-PUB-070629-32
- foxo3b (forkhead box O3b): (process quality) AB + MO1-foxo3b ZDB-PUB-110920-27
- gpx4b (glutathione peroxidase 4b): (increased occurrence) gpx4b<ouc1/ouc1> ZDB-PUB-170318-5
- gsk3ba (glycogen synthase kinase 3 beta, genome duplicate a): (decreased process quality) WT + MO1-gsk3ba ZDB-PUB-140728-21
- lef1 (lymphoid enhancer binding factor 1): (decreased process quality) ia4Tg + MO3-lef1 ZDB-PUB-111007-2
- tmem67 (transmembrane protein 67): (disrupted) AB + MO4-tmem67 ZDB-PUB-170902-2; (disrupted) kyu1Tg + MO4-tmem67 ZDB-PUB-170902-2

Further genes annotated to more specific terms (30):
apc, axin1, bcs1l, cdkn2aip, dmxl2, dot1l, fto, fzd3a, fzd5, gba1, hipk2, hmgb1a, ids, lbx2, metap2b, mllt10, nanog, nup62l, psen1, ptk7a, ryk, scrib, sec14l8, tcf7l2, tmem88a,
ttc19, ugdh, wif1, wnt5b, wnt8a

Phenotype: Wnt signaling pathway
The series of molecular signals initiated by binding of a Wnt protein to a frizzled family receptor on the surface of a target cell and ending with a change in cell state.
Identifier: GO:0016055
Synonyms: frizzled signaling pathway; frizzled signalling pathway; Wg signaling pathway; Wg signalling pathway; Wingless signaling pathway; Wingless signalling pathway
Parent terms: is a cell surface receptor signaling pathway
Child terms with annotated genes: Wnt signaling pathway involved in heart development (1); non-canonical Wnt signaling pathway (7); canonical Wnt signaling pathway (23)
